microRNA set: RP11-548O1.3
Species: Homo sapiens
Database: miEAA, NPInter mature

microRNAs (4):
- hsa-miR-106a-3p
- hsa-miR-129-2-3p
- hsa-miR-129-5p
- hsa-miR-31-5p
